cytosol
Dictyostelium discoideum, Gene Ontology annotations

The part of the cytoplasm that does not contain organelles but which does contain other particulate matter, such as protein complexes.

Identifier: GO:0005829
Parent terms: is a cellular anatomical structure; part of cytoplasm
Child terms with annotated genes: phosphopyruvate hydratase complex (2); chaperonin-containing T-complex (16); 6-phosphofructokinase complex (1); ribonucleoside-diphosphate reductase complex (3); cytosolic ribosome (93); cytosolic proteasome complex (2); TSC1-TSC2 complex (2); ER membrane insertion complex (3); Las1 complex (1); molybdopterin adenylyltransferase complex (1); sulfurtransferase complex (6)
Aspect: cellular component
Evidence codes: IBA biological aspect of ancestor; IC inferred by curator; IDA direct assay; IEA electronic annotation; IMP mutant phenotype; IPI physical interaction; ISS sequence or structural similarity; NAS non-traceable author statement; TAS traceable author statement

Genes annotated directly (188):
- abcF1: located in, ISS PMID:12456012
- abcF4: located in, ISS PMID:12456012
- abnB: located in, IDA PMID:28847951
- abnC: located in, IDA PMID:28847951
- abpA: located in, IDA PMID:22239817
- acpA: located in, IDA PMID:9382870
- acpB: located in, IDA PMID:9382870
- adcB: located in, IDA PMID:30209138; IEA
- adcC: located in, IDA PMID:25143405; IDA PMID:30209138; IEA
- alrA: is active in, IDA PMID:14551196; IBA
- amd1: is active in, IBA | located in, IDA PMID:30378390
- arfA: located in, IDA PMID:21179207
- ate1: located in, IDA PMID:30586322
- atg7: located in, IDA PMID:12626495
- calB: located in, IDA PMID:40043952
- carA-1: located in, IDA (existence overlaps sorocarp development) PMID:21541374
- carA-2: located in, IDA (existence overlaps sorocarp development) PMID:21541374
- casK: is active in, IDA PMID:1488055; IBA
- catB: is active in, IBA | located in, IDA PMID:11004503
- cblA-1: located in, IDA PMID:18840649
- cblA-2: located in, IDA PMID:18840649
- cbpC: located in, IDA PMID:15843041
- cbpG: located in, TAS PMID:29385672
- cdk8: located in, IDA PMID:15196949
- ChLim: located in, IDA PMID:15962002
- cnrF: located in, IDA PMID:24335649
- corB: located in, IDA PMID:20071332
- cpiA: is active in, IDA PMID:15255188; IBA
- cpiB: is active in, IDA PMID:15255188; IBA
- cpiC: is active in, IBA | located in, ISS PMID:15255188
- cpnA: located in, IDA PMID:16343335; IDA PMID:30012091; IEA
- cpnB-1: located in, IDA PMID:30012091; IEA
- cpnB-2: located in, IDA PMID:30012091; IEA
- cpnC: located in, IDA PMID:30012091; IEA
- cpnE: located in, IDA PMID:30012091; IEA
- cpnF: located in, IDA PMID:30012091; IEA
- ctxA: located in, IDA (existence overlaps response to folic acid) PMID:23132928
- cypE: located in, IDA PMID:11690648
- dagA: located in, IDA PMID:15470246; IDA PMID:15563608; IDA PMID:16267269; IDA PMID:9778249
- dcsA: located in, IDA PMID:25208883
- Dd5P4: part of, IDA PMID:17343681
- DDB_G0268168: is active in, IBA | located in, IDA PMID:22682495
- DDB_G0271086: located in, IDA PMID:27044073
- DDB_G0271378: is active in, IDA PMID:32717856
- DDB_G0271544: located in, IDA PMID:25911059
- DDB_G0271730 (hypothetical protein): located in, IDA PMID:39512784
- DDB_G0272454: located in, IDA PMID:37070811
- DDB_G0272486: located in, IDA PMID:23915312
- DDB_G0272811: located in, IDA PMID:23791739
- DDB_G0274743: located in, IDA PMID:21933174
- DDB_G0274775 (hypothetical protein): located in, IDA PMID:20547830; IEA
- DDB_G0278793: located in, IDA PMID:25318674
- DDB_G0279427: located in, IDA PMID:30744820
- DDB_G0279649: located in, IMP PMID:23264736
- DDB_G0279791: located in, IDA PMID:28103313
- DDB_G0280215: located in, IDA PMID:31217303
- DDB_G0281891: located in, IDA PMID:24349132
- DDB_G0282861: is active in, IBA | located in, IDA PMID:39753197
- DDB_G0283453: located in, IDA PMID:22864416
- DDB_G0285973: located in, TAS PMID:34718768
- DDB_G0286963: located in, IDA PMID:28847951
- DDB_G0287875: located in, IDA PMID:37121129; IDA PMID:40934557
- DDB_G0288977: located in, IDA (part of asexual reproduction) PMID:30622175
- DDB_G0291342: located in, IDA PMID:22944283
- DDB_G0292036: is active in, IBA | located in, IDA PMID:23576747
- DDB_G0293044: located in, IDA PMID:29626371
- DDB_G0293504: is active in, IDA PMID:32717856
- DDB_G0293620: located in, IDA (existence starts and ends during mitotic prophase) PMID:20658257
- DG1105: is active in, IBA | located in, IDA PMID:20493808
- dgkA: located in, IDA PMID:30135067
- dpoA: is active in, IBA | part of, IDA PMID:10329620
- drkD: located in, IDA PMID:33763419
- dscA-1: located in, IDA PMID:6352713
- dscA-2 (discoidin I, A chain): located in, IDA PMID:6352713
- dscE: located in, IDA PMID:6352713
- dstA: part of, IDA PMID:9670017
- dstC: located in, IDA PMID:11336701
- efaAI: located in, IDA PMID:1666339; IEA
- efaAII: located in, IDA PMID:1666339; IEA
- egeA: located in, IDA PMID:12142016
- eriA: is active in, IBA | located in, IDA PMID:20600701
- erkA: located in, IDA PMID:12062087; IDA PMID:20079430
- erkB: is active in, TAS PMID:15473840; IDA PMID:20079430; IDA PMID:39672161
- fba: is active in, IBA | located in, IC
- fbp: is active in, IBA | located in, ISS PMID:15003488
- frmB: located in, TAS PMID:28865076
- fthS: located in, IDA PMID:16356468
- fttB: located in, IDA PMID:32818671
- gadA: is active in, IBA | located in, IDA PMID:23548898; IEA
- gadB: is active in, IBA | located in, IDA PMID:23548898; IEA
- gapA: located in, IDA PMID:21085675
- gbfA: located in, IDA PMID:8125261
- gefA: is active in, IDA PMID:20493808; IDA PMID:8793298
- gefH: located in, IMP PMID:20493808
- gefM: located in, IDA PMID:39746985
- gefQ: is active in, IDA PMID:18504297
- glk: located in, IC PMID:15643062
- gltA: located in, NAS PMID:15225305
- gpaB: located in, IDA PMID:11264536; IDA PMID:27044073
- gpbA: located in, IDA PMID:11264536
- gpbB: is active in, IBA | part of, IDA PMID:24930026
- gpgA: colocalizes with, IDA PMID:27044073 | located in, IDA PMID:11264536
- gtaC: located in, IDA PMID:39672161
- gxcA: located in, IDA PMID:15470506
- gxcC: located in, IDA PMID:23363311
- gxcT: located in, IDA PMID:24248334
- hatA: located in, IDA PMID:2914932; IDA PMID:7822284; IEA
- hatB: located in, IDA PMID:7822284; IEA
- hbx5-1: located in, IDA (part of oscillatory cAMP signaling) PMID:39672161
- hbx5-2: located in, IDA (part of oscillatory cAMP signaling) PMID:39672161
- hspB: part of, IDA PMID:8226849
- hspD: is active in, IBA | part of, IDA PMID:16003496
- ino1: located in, IDA PMID:26951199
- lvsD (BEACH domain-containing protein): is active in, IBA | located in, IDA PMID:18636095
- mekA (MAP kinase kinase): located in, IDA (existence overlaps cellular response to cAMP) PMID:12062087; TAS PMID:15473840
- mgp1: located in, IDA PMID:18334553
- mhcA: located in, IDA (existence overlaps response to folic acid) PMID:23132928
- mipp1: located in, IC PMID:18413611
- mocs2l: is active in, IBA | located in, IEA; ISS
- mocs2s: located in, IEA; ISS
- mocs3 (molybdenum cofactor synthesis 3): located in, IEA; ISS
- mvd: is active in, IBA | located in, IEA; ISS
- myoA: located in, IDA PMID:11058595
- myoB (class I myosin): located in, IDA PMID:11058595; IEA
- myoC: part of, IDA PMID:11058595
- myoD: located in, IDA PMID:11058595; IEA
- myoE: located in, IDA PMID:22296834
- myoI: part of, IDA PMID:11267868
- ncfA: located in, ISS PMID:15950752
- ngap: located in, IDA PMID:29109256
- osbG: is active in, IBA | located in, IDA PMID:37676004
- osbH: is active in, IBA | located in, IDA PMID:37676004
- pakB: located in, IDA PMID:11058595; IDA PMID:15509655; IEA
- pakC: located in, IDA PMID:15483055; IEA
- pats1: located in, TAS PMID:20348387; IEA
- pcna: colocalizes with, IDA PMID:18367554
- pdeD: is active in, IDA PMID:12429831; IDA PMID:12429832; IDA PMID:29626371; IBA | located in, IEA
- pdeE: is active in, IDA PMID:12429832; IBA | located in, TAS PMID:12574165; IEA
- pdkB: is active in, IDA PMID:20075071
- pfkA: located in, IDA PMID:7813455
- phdA: located in, IDA PMID:11352940
- phlp1: located in, IDA PMID:16135826
- pho2A (protein phosphatase 2A catalytic subunit): is active in, IBA | located in, IEA | part of, IDA PMID:10452519
- phr2AB: colocalizes with, IDA PMID:10452519 | located in, IEA
- piaA: is active in, IDA PMID:9389653
- pikA: located in, TAS PMID:15473840
- pikB: located in, TAS PMID:15473840
- pkaC: is active in, IBA | located in, TAS PMID:15473840
- pkaR: is active in, IBA | located in, TAS PMID:15473840
- pkbA: located in, IDA PMID:15470246; IEA
- plaA: located in, IDA PMID:17419997
- ppiA: located in, IDA PMID:10575348; IEA
- pppA: colocalizes with, IDA PMID:10452519 | is active in, IBA | located in, IDA PMID:20493808; IEA
- psmB4-1: is active in, IBA | located in, IPI with psmA7 PMID:8130037
- psmB4-2: is active in, IBA | located in, IPI with psmA7 PMID:8130037
- pten: is active in, IBA | located in, TAS PMID:15473840; IDA (existence overlaps response to folic acid) PMID:23132928
- ptpC: is active in, IDA PMID:10207040
- purA: located in, IDA PMID:1989999
- pyk3: located in, IDA PMID:25143406
- rab21 (Rab GTPase): located in, IDA PMID:15962002
- racC: part of, IDA PMID:9763450
- rapA: located in, IDA PMID:17371831
- rasD: located in, TAS PMID:3749127
- rdeA: is active in, IDA PMID:9582274
- rdiA: colocalizes with, IDA PMID:12163018; IDA PMID:12198156
- rdiB: is active in, IBA | located in, IDA PMID:12198156
- regA: located in, TAS PMID:17040207; IEA
- roco4: located in, TAS PMID:20348387; IEA
- roco5 (ROCO family protein kinase): located in, TAS PMID:20348387
- roco6: located in, IDA PMID:20348387
- roco7 (ROCO family protein kinase): located in, IDA PMID:20348387
- roco8: located in, TAS PMID:20348387
- roco9: located in, TAS PMID:20348387
- scrA: located in, TAS PMID:15473840
- secG: located in, IDA PMID:20186335
- sgcA: located in, IDA PMID:15601898
- sgkA: located in, IDA PMID:15643073
- smlA: located in, IDA PMID:8787732
- splB: located in, IDA PMID:25143406
- thg1: is active in, IDA PMID:27484477
- tkt-1: is active in, IBA | located in, IDA PMID:21876387
- tkt-2: is active in, IBA | located in, IDA PMID:21876387
- tor: located in, IDA PMID:26460541
- tstD: colocalizes with, IDA PMID:24867644
- vasP: located in, IDA PMID:12388544
- xacA: part of, IDA PMID:11285226
- yakA (DYRK family protein kinase): located in, TAS PMID:15473840
- zizB: located in, IDA (existence overlaps response to cAMP) PMID:22366457

Genes annotated directly: is active in, IBA (311):
aarA, abcE1, acly, aco2, ada, adh5, adk, ahsa, alrB, alrC, apm2, asns, aspS1, aspS2, atg1, atg3, atox1, atxn10, bud32, cda, cinC, cnrI, cnrN, cnrP, darA,
DDB_G0267502, DDB_G0267546, DDB_G0267776, DDB_G0267824, DDB_G0267834, DDB_G0268034, DDB_G0268042, DDB_G0268044, DDB_G0268558, DDB_G0268742, DDB_G0269050, DDB_G0269162, DDB_G0269278, DDB_G0269450, DDB_G0269776, DDB_G0269860, DDB_G0269954, DDB_G0270146, DDB_G0270428, DDB_G0270744, DDB_G0271538, DDB_G0271720, DDB_G0271820, DDB_G0271844, DDB_G0271884,
DDB_G0271904, DDB_G0271910, DDB_G0272038, DDB_G0272418, DDB_G0272620, DDB_G0273083, DDB_G0273095, DDB_G0273145, DDB_G0273449, DDB_G0273577, DDB_G0273599, DDB_G0273789, DDB_G0273815, DDB_G0274013, DDB_G0274201, DDB_G0274523, DDB_G0274795, DDB_G0274827, DDB_G0275081, DDB_G0275113, DDB_G0275307, DDB_G0275415, DDB_G0275555, DDB_G0275557, DDB_G0275621,
DDB_G0275865, DDB_G0276057, DDB_G0276121, DDB_G0276253, DDB_G0276325, DDB_G0276569, DDB_G0277367, DDB_G0277631, DDB_G0277745, DDB_G0277761, DDB_G0277957, DDB_G0278111, DDB_G0278179, DDB_G0278573, DDB_G0278627, DDB_G0278823, DDB_G0279211, DDB_G0279265, DDB_G0279309, DDB_G0279421, DDB_G0279477, DDB_G0279487, DDB_G0279491, DDB_G0279647, DDB_G0279693,
DDB_G0279783, DDB_G0279937, DDB_G0280143, DDB_G0280165, DDB_G0280291, DDB_G0280831, DDB_G0281309, DDB_G0281543, DDB_G0281747, DDB_G0281789, DDB_G0281815, DDB_G0282215, DDB_G0282241, DDB_G0282517, DDB_G0282759, DDB_G0282765, DDB_G0282853, DDB_G0283065, DDB_G0283121, DDB_G0283157, DDB_G0283531, DDB_G0284021, DDB_G0284029, DDB_G0284251, DDB_G0284475,
DDB_G0284681, DDB_G0285073, DDB_G0285113, DDB_G0285329, DDB_G0285529, DDB_G0285531, DDB_G0285563, DDB_G0285827, DDB_G0285919, DDB_G0285927, DDB_G0285967, DDB_G0286383, DDB_G0286481, DDB_G0286763, DDB_G0287079, DDB_G0287639, DDB_G0287723, DDB_G0287851, DDB_G0287857, DDB_G0288009, DDB_G0288029, DDB_G0288215, DDB_G0288299, DDB_G0288643, DDB_G0289195,
DDB_G0289333, DDB_G0289495, DDB_G0290027, DDB_G0290029, DDB_G0290083, DDB_G0290401, DDB_G0290685, DDB_G0290985, DDB_G0291115, DDB_G0291322, DDB_G0291386, DDB_G0291478, DDB_G0291568, DDB_G0291612, DDB_G0291838, DDB_G0291918, DDB_G0292246, DDB_G0292410, DDB_G0292472, DDB_G0292858, DDB_G0292920, DDB_G0293386, DDB_G0293498, DDB_G0293982, DDB_G0294292,
ddj1, dhak, dph3, dph4, efa1B, efbA, eftud1, eftud2, eIF3s10, eIF6, elp1, erf1, fam40, folC, fps, gafA, galE, galK, glnS, gloA, glpD, glpV, gluS, gnd, gpdA,
gpi, gshB, gsr, guaA, guaD, gxcE, gxcI, gxcJ, gxcM, gxcP, gxcQ, hemB, hemD, hemE, hisS, hprT, hspH, ifkA, ifkB, ifkC, itpa, iunH, lkhA, ltv1, lvsC,
lvsE, map1d, metap1, metK, metS, mpi, mtr, mvk, nacB, naprt, nmt, nubp1, nubp2, osbA, osbB, osbC, osbD, osbE, osbF, osbI, osbJ, osbK, osbL, pabpc1A, pabpc1B,
pgkA, pgl, pgmA, pinA, pkaD, pmmA, pmmB, prdx4, prmt5, psmA4, psmB1, psmB2, psmB3, psmB5, psmB6, psmB7, psmD13, psmD9, psmG1, psmG2, purC/E, pyd2, pykA, rabif, rbsk,
rcbA, redA, redB, redC, rio1, rio2, rmp, rnf10, rpe, rps18, rps3a, sahA, sepA, sir2E, sonA, spsA, srp54, thfA, tkrA, trappc3, trrA, trxC, trxD, trxE, uap1,
uba5, ube2m, ubl5, ubpA, udpA, udpB, usp12, usp7, vps28, wdr4, yod1

Genes annotated directly: located in, IEA (113):
psrA, DDB_G0285943, DDB_G0267866, bloc1s1, eIF2s2, rab6, DDB_G0278601, vps29, pde3, DDB_G0281709, eIF2b5, arcE, rps30-1, ap1s2, trappc2l, DDB_G0287445, arpC, DDB_G0285901, arcA, vps54, tcf25, rps17, vps52A, cct2, exoc7,
spnA, xpnpep1, DDB_G0285655, DDB_G0283129, vps55, DG1122, vps26, DDB_G0269368, srp9, tmem50, DDB_G0286695, DDB_G0293128, DDB_G0289161, ftcd, adkA, DDB_G0282939, DDB_G0282873, DDB_G0292878, DDB_G0288949, DDB_G0271108, trappc10-2, arcC, trappc10-1, eIF2b3, DDB_G0281353,
fahd1, cplA, DDB_G0283737, trappc2, DDB_G0272971, DDB_G0288903, DDB_G0293166, DDB_G0281265, DDB_G0293284, ap1g1, eif2G, tbcB, pter, gxcK, rps30-2, argS1, DDB_G0284973, vps5, cpnD, arpB, DDB_G0290629, sarA, DDB_G0285711, gnpda1, ykt6,
xacC, snrpF, DDB_G0284617, eIF2b1, svkA, DDB_G0284069, tyrS, DDB_G0278227, arcB, eIF2s1, DDB_G0284887, eIF2b2, arcD, vwkA, vps52C, mcm5, snrpG, vps35, ragC, DDB_G0276221, pyroxd1, DDB_G0279053, apm4, krsA, snrpb,
snrpD3, pcmA, prmt1, pakA, sarB, forC, vps52B, DDB_G0274803, snrpD2, eIF2b4, DDB_G0272196, DDB_G0295733, rab14

Genes annotated directly: is active in, IBA | located in, ISS (8):
- serS (serine-tRNA ligase)
- acmsd (aminocarboxymuconate-semialdehyde decarboxylase)
- esd (S-formylglutathione hydrolase)
- ctu2 (cytosolic thiouridylase subunit 2)
- gpmA (phosphoglycerate mutase)
- DDB_G0283649 (NADPH-dependent FMN reductase family protein)
- pyd1 (dihydropyrimidine dehydrogenase)
- DDB_G0279287 (cysteine desulfurase, mitochondrial precursor)

Genes annotated directly: located in, ISS (21):
anapc2, atg18, DDB_G0285871, eIF5, fsjA, idhC, ileS, mms19, nedd8, nmd3, panC, pwp1, pwp2, rab7A, rpl13, shmt1, sodE, tnpo, wdr91, xpo5, xpot

Genes annotated directly: located in, ISS; IEA (6):
ccs, DDB_G0270580, nutf2, ascc3, hatC, cmbl

Genes annotated directly: is active in, IBA | located in, IEA (12):
DDB_G0279137, DDB_G0281111, DDB_G0289979, g6pd-1, g6pd-2, gphn, pex1, pex5, pex6, pex7, purD, snd1

Genes annotated directly: is active in, IBA | located in, ISS; IEA (4):
- aco1 (aconitate hydratase)
- oplah (5-oxo-L-proline amidohydrolase)
- purH (AICAR transformylase / IMP cyclohydrolase)
- rnf160 (RING zinc finger-containing protein)

Further genes annotated to more specific terms (117):
- cct3 (chaperonin containing TCP1 gamma subunit)
- cct4 (chaperonin containing TCP1 delta subunit)
- cct5 (chaperonin containing TCP1 epsilon subunit)
- cct6 (chaperonin containing TCP1 zeta subunit)
- cct7 (chaperonin containing TCP1 eta subunit)
- cct8 (chaperonin containing TCP1 theta subunit)
- ctu1 (ATP-binding domain-containing protein 3)
- DDB_G0268902 (hypothetical protein)
- DDB_G0269282 (hypothetical protein)
- DDB_G0269736 (hypothetical protein)
- DDB_G0270206 (hypothetical protein)
- DDB_G0271296 (hypothetical protein)
- DDB_G0272176 (las1-like protein)
- DDB_G0275109 (hypothetical protein)
- DDB_G0275595 (hypothetical protein)
- DDB_G0280227 (hypothetical protein)
- DDB_G0280527 (RapGAP/RanGAP domain-containing protein)
- DDB_G0281527 (hypothetical protein)
- DDB_G0282441 (hypothetical protein)
- DDB_G0283971 (hypothetical protein)
- DDB_G0284247 (hypothetical protein)
- DDB_G0288593 (hypothetical protein)
- enoA (2-phospho-D-glycerate hydrolase)
- enoB (2-phospho-D-glycerate hydrolase)
- lyrm4 (LYR motif-containing protein 4)
- nedd8l1 (neddylin-like protein)
- nedd8l2 (neddylin-like protein)
- pelo (eukaryotic release factor 1 family protein)
- rnrA (ribonucleoside-diphosphate reductase)
- rnrB-1 (ribonucleoside-diphosphate reductase)
- rnrB-2 (ribonucleoside-diphosphate reductase)
- rpl10 (S60 ribosomal protein L10)
- rpl10a (S60 ribosomal protein L10a)
- rpl11 (S60 ribosomal protein L11)
- rpl12 (S60 ribosomal protein L12)
- rpl13a (S60 ribosomal protein L13a)
- rpl14 (S60 ribosomal protein L14)
- rpl15-1 (S60 ribosomal protein L15)
- rpl15-2 (S60 ribosomal protein L15)
- rpl17 (S60 ribosomal protein L17)
- rpl18 (S60 ribosomal protein L18)
- rpl18a (S60 ribosomal protein L18a)
- rpl19 (S60 ribosomal protein L19)
- rpl21 (S60 ribosomal protein L21)
- rpl22 (S60 ribosomal protein L22)
- rpl22a (S60 ribosomal protein L22)
- rpl23 (S60 ribosomal protein L23)
- rpl23a (S60 ribosomal protein L23a)
- rpl24 (S60 ribosomal protein L24)
- rpl26 (S60 ribosomal protein L26)
- rpl27 (S60 ribosomal protein L27)
- rpl27a (S60 ribosomal protein L27a)
- rpl28 (hypothetical protein)
- rpl29 (S60 ribosomal protein L29)
- rpl3 (60S ribosomal protein L3)
- rpl30 (S60 ribosomal protein L30)
- rpl31 (S60 ribosomal protein L31)
- rpl32 (S60 ribosomal protein L32)
- rpl34 (S60 ribosomal protein L34)
- rpl35 (S60 ribosomal protein L35)
- rpl35a (S60 ribosomal protein L35a)
- rpl36 (S60 ribosomal protein L36)
- rpl36a (S60 ribosomal protein L36a)
- rpl37 (ribosomal protein L37)
- rpl37A (S60 ribosomal protein L37A)
- rpl38 (S60 ribosomal protein L38)
- rpl39 (60S ribosomal protein L39)
- rpl4 (60S ribosomal protein L4)
- rpl5 (60S ribosomal protein L5)
- rpl6 (60S ribosomal protein L6)
- rpl7 (S60 ribosomal protein L7)
- rpl7a (60S ribosomal protein L7a)
- rpl8 (60S ribosomal protein L8)
- rpl9 (60S ribosomal protein L9)
- rplP0 (60S acidic ribosomal protein P0)
- rplP1 (60S acidic ribosomal protein P1)
- rplp1B (60S acidic ribosomal protein P1 beta)
- rplP2 (60S acidic ribosomal protein P2)
- rps10 (40S ribosomal protein S10)
- rps11 (40S ribosomal protein S11)
- rps12 (40S ribosomal protein S12)
- rps13 (40S ribosomal protein S13)
- rps14 (40S ribosomal protein S14)
- rps15 (40S ribosomal protein S15)
- rps15a (40S ribosomal protein S15a)
- rps16 (40S ribosomal protein S16)
- rps19 (40S ribosomal protein S19)
- rps2 (ribosomal protein S2)
- rps20 (40S ribosomal protein S20)
- rps21 (40S ribosomal protein S21)
- rps23 (40S ribosomal protein S23)
- rps24 (40S ribosomal protein S24)
- rps25 (40S ribosomal protein S25)
- rps26 (40S ribosomal protein S26)
- rps27 (40S ribosomal protein S27)
- rps28 (40S ribosomal protein S28)
- rps29 (40S ribosomal protein S29)
- rps3 (40S ribosomal protein S3)
- rps4 (40S ribosomal protein S4)
- rps5 (40S ribosomal protein S5)
- rps7 (40S ribosomal protein S7)
- rps8 (40S ribosomal protein S8)
- rps9 (40S ribosomal protein S9)
- rpsA (40S ribosomal protein SA)
- sgtA (tetratricopeptide-like helical domain-containing protein)
- tcp1 (chaperonin containing TCP1 alpha subunit)
- ubqA (hypothetical protein)
- ubqB (ubiquitin/ribosomal protein L40 fusion protein)
- ubqC (ubiquitin/ribosomal protein S27a fusion protein)
- ubqD (hypothetical protein)
- ubqF (hypothetical protein)
- ubqG (hypothetical protein)
- ubqH (hypothetical protein)
- ubqI (hypothetical protein)
- ubqJ (hypothetical protein)
- ubqN (hypothetical protein)
- ubqO (hypothetical protein)
